# GO0000079 regulation of cyclin dependent protein kinase activity

Organism: Mus musculus
Source: miEAA, miRWalk GO mature

microRNAs (26):
mmu-let-7b-5p, mmu-miR-103-3p, mmu-miR-106b-5p, mmu-miR-122-5p, mmu-miR-124-3p, mmu-miR-133a-3p, mmu-miR-145a-5p, mmu-miR-15a-5p, mmu-miR-16-5p, mmu-miR-195a-5p, mmu-miR-26a-5p, mmu-miR-291a-3p, mmu-miR-291b-3p, mmu-miR-294-3p, mmu-miR-295-3p, mmu-miR-297a-5p, mmu-miR-302d-3p, mmu-miR-30e-5p, mmu-miR-31-5p, mmu-miR-340-5p, mmu-miR-362-5p, mmu-miR-449a-5p, mmu-miR-503-5p, mmu-miR-758-3p, mmu-miR-93-5p,
mmu-mir-98
